homology
Homo sapiens, Harmonizome dataset GeneRIF Biological Term Annotations

Set type: biological term
Association: gene-biological term associations from literature-supported statements describing functions of genes
Measurement: association by literature curation

Genes (400):
RHCE, NEK8, MLPH, CHN2, TNS1, HCK, CDCA3, MYOC, HIP1, CERT1, FOXO3B, AKR1C4, CD28, JAG1, SYT10, NOTCH1, CD19, ROBO3, RUNX1T1, ACTN3, AKT1, MAP1S, INPP5D, APOA1, WRN,
BANP, PPL, SLC6A11, APOL1, CSF2, CCNB1, RAP1A, AURKB, MYCN, PDPK1, SSX1, MIR365A, FPR2, GABRG2, KCNH2, TLR4, LSM4, TYK2, RACK1, RAD51, CYP1B1, BAX, STX2, PTK6, WASF1,
IL2RB, IRS3P, SMARCB1, PLCH1, CXCL12, SNX2, AFM, PPP1R15A, JAG2, KIRREL2, CRNN, ABCB1, PTPRS, EGFR, CNR1, PLEKHG5, INF2, AIRE, SLC12A2, CYP4A22, GNA13, NCF1, TLR7, TTN, PHEX,
PDCD6IP, ZNF469, IKBKE, LDLR, SPTB, HEY2, PTPN9, FERMT3, IL23R, IGF1, PER3, IFT74, GRIA1, GRK5, ITGB1, HRH4, CACNA1C, SS18L1, TYR, SEC14L3, CERKL, ARHGEF25, SLC6A13, HEY1, SKOR1,
TAP2, TRAF6, ABCB6, ATP7B, ITSN1, MCF2, L2HGDH, SYTL1, SLC6A20, CXCR1, SLC4A1, GRK2, ARF1, TNFSF10, CTAG2, XPO1, FUBP1, PAFAH1B1, ARHGAP8, EXPH5, APBB1IP, MYC, TRAF2, PLD2, ARHGEF11,
HIP1R, GBA3, AIFM3, CTAG1B, ACAP2, SLC17A6, PLCG1, SLC17A8, SNX11, NODAL, IKBKB, BCL2L13, PON1, LHX3, ITGA5, RAPGEF2, PTEN, E2F3, PREP, FMO3, KIT, SLC17A7, CDC5L, DNM2, FASLG,
GABRB2, NPR2, PCDH11X, NOX1, SPRY4, TG, FAM20A, DNMT1, RAD52, TYMS, LCP2, HTR3A, SYTL3, F11R, IGF2BP3, DLC1, CDC14B, RMND5A, DDX41, TP63, NCR2, BAIAP2, GIT1, MAPKAP1, EIF2B2,
MCL1, BAK1, SLC18A2, JAK2, FLNA, SMN1, PDGFC, SIRPA, PLEKHB2, MEST, SLC41A1, MCMBP, SRC, SNCAIP, GKN2, TSC22D4, GTF2E1, VAV1, CXCL14, SGK3, ESR2, PCDH11Y, EIF2B4, FES, SOCS4,
RAC1, MEIOB, CNN1, LDB1, KMT2E, TAP1, ABL1, BCL2, CHPF2, PIK3CG, AKR1D1, IFT81, MED13L, IFT20, RET, SLC11A1, TNIP2, DIAPH1, PCSK9, STAT3, TNFRSF10B, ACAP1, DNM1, MDM2, SYTL2,
LGI1, BCL3, SYTL5, CRYBB2, XPA, TP53, CD300A, REL, APP, ARHGEF26, TNIP3, BAALC, CTTN, PLEKHA3, PGM2L1, CYP2E1, ABCE1, GTF2H4, MUSK, MIR98, CDKL3, P2RY2, ARL5B, PTK2, BNIP3,
FLNB, MIRLET7A1, TNFRSF12A, ALKBH1, DCLRE1B, CRIPTO, EPB42, EIF2B1, VAV2, SP1, NPHS1, FRK, PRKAR2A, FHOD1, MUC17, ACSL1, BEST1, PTPN6, RASGRF1, DGKG, PTPN2, GRK6, RHEB, CD4, FASA,
BACE1, TJP1, IRS1, MYO1G, TSC2, ERBB2, SLC6A4, KCNQ1, MAPK14, SH2B3, PLEK, TNK2, HGF, DAAM1, PTP4A3, LAT, LCK, CALM1, NRBP1, ENPP7, SH3PXD2A, KHDC4, ILK, CDC14A, OGT,
AQP2, CERK, CLCN1, PROCR, IGFBP3, RASGRF2, CFTR, DDIT3, ITGB3, PREX2, SNCB, EPB41, EIF4G2, EIF2B5, GTF2H1, STX1A, AKAP13, QTRT1, TIE1, MTOR, NCK2, ADAM33, DOK1, LIG1, CLNS1A,
CYP24A1, CD84, TNIP1, AVPR2, RHOU, AXL, EPS15, KCNQ3, GBF1, NPR1, KLK3, CAPN10, TSPY1, PRPF19, EDC3, ADAP1, F10, KCNN4, GGCX, NR3C1, EIF2B3, PLXNB2, SYVN1, PLEKHG2, ARHGEF1,
RECQL4, UTS2R, EDA, SOS1, DOK2, MYRIP, IL36RN, PLCB2, ALOX15B, SHARPIN, PLCD1, MCF2L, BACH1, COL23A1, CHRNA7, XRCC6, APOL6, ADORA2A, NUDCD2, GALNTL6, DOK7, HLA-G, MICAL1, BCL2L10, CACNA1E,
WDR35, SYTL4, MAP2K2, CYP7B1, CRK, SNX10, RHOA, SLC11A2, FPR1, GNAQ, SLC30A9, ISL1, GABRA1, ATP6AP2, TRABD2A, PLD1, F8, ORC6, CTNS, PLCG2, GRB2, IQGAP1, FOXO3, ADRB2, TRIO
